microRNA set: mir-3064
Organism: Homo sapiens
Source: miEAA, miRBase Family precursor

microRNAs (1):
hsa-mir-3064
